microRNA set: GO0020037 heme binding
Species: Mus musculus
Database: miEAA, miRWalk GO mature

microRNAs (25):
mmu-miR-7b-5p, mmu-let-7b-5p, mmu-miR-181a-5p, mmu-miR-17-5p, mmu-miR-30e-5p, mmu-miR-26a-5p, mmu-miR-101a-3p, mmu-miR-124-3p, mmu-miR-190a-5p, mmu-miR-503-5p, mmu-miR-34b-5p, mmu-miR-146a-5p, mmu-miR-425-5p, mmu-miR-223-3p, mmu-miR-19b-3p, mmu-miR-199a-3p, mmu-miR-24-3p, mmu-miR-541-5p, mmu-miR-362-5p, mmu-miR-324-3p, mmu-miR-9-5p, mmu-miR-375-3p, mmu-miR-301b-3p, mmu-miR-758-3p, mmu-miR-122-5p
